# regulation of cell fate specification

Organism: Xenopus tropicalis
Source: Gene Ontology annotations
Aspect: biological process
Evidence codes: IEA electronic annotation

Any process that mediates the adoption of a specific fate by a cell.

Genes annotated directly (1):
- notch3 (notch 3): acts upstream of or within, IEA

Further genes annotated to more specific terms (1):
- foxi1 (forkhead box I1)

Identifier: GO:0042659
Parent terms: is a regulation of cell fate commitment
Regulates: regulates cell fate specification
Child terms with annotated genes: negative regulation of cell fate specification (1); regulation of endodermal cell fate specification (1)
